Breast_Turashvili07_82genes
Homo sapiens, GeneSigDB

Differentially expressed probe sets between normal ductal (D) and normal lobular (L) cells found by both rank products and pairwise analysis.

Tissue: Breast
Study organism: Human
Platform: affy_U133Plus2
Source paper: PMID 17389037, Tab11

Genes (76):
AC116904.1 ACACB ADNP AFG2B ANK3 ARHGEF9 ATF3 CCL28 CHML CLCN3 COL27A1 COQ10B CX3CL1 CYRIA DBR1 DCAF8 DCN DNAH1 EHBP1 EPPK1 ERI1 EXOSC8 FOSB FRMD4B GABRP
GALNT3 GATM GLUD2 KLF11 KRT23 KRT6B LOXL1 LRCH3 MAFF MAK16 MAP4K5 MBTPS2 MR1 MTAP MTMR4 MYO1D NDFIP2 NR4A2 PAWR PBLD PDE4DIP PHF20L1 PLEKHS1 PMEPA1 PNMA8A
PPHLN1 PTX3 RFXAP RHOBTB3 RIDA RP11-706O15.7 RPE SKP2 SMAD5 SMG8 SMUG1 ST3GAL6 TIA1 TMPRSS3 TRNT1 TSPAN5 UPK3B USP25 VIPAS39 VPS13B ZBTB8A ZNF117 ZNF250 ZNF823 ZSWIM7
ZYG11B
